Transcription factor: ZNF181 (zinc finger protein 181)
Species: Homo sapiens
Database: ChEA3, ARCHS4 co-expression library
Content: the 300 genes whose expression follows the factor's most closely across public RNA-seq samples

Co-expressed genes (300):
PTCD2P1 ALDH7A1P1 OR5AN1 ZNF501 TBC1D23 SLC24A5 ADGRA1 TAF9P3 CUL1P1 OR13E1P THADA OR4A1P GAPT PCMTD2 RANP8 HSPA8P17 NOD1 ATP5F1AP4 DNAJC19P8 PMM2 USP9YP26 KRR1 STXBP4 PRKG1 TAFA2
ADAMTS20 UGGT2 ZNF807P CPPED1 CACUL1 KLHL26 AGO3 CDH7 GABPA TRMT13 CD164 AP5M1 ZNF863P DDO BAZ2B PM20D2 UBXN7 RAB27B SDHC SOX11 KRABD5P1 LYPD5 PLGRKT MAP4K5 LHFPL6
SIRPB3P ZNF682 EMSY DCTN4 GUSBP2 UPF1 IL17D BNIP3L PRKCSH NACC1 TMX1 HINFP DNM2 ZNF83 PIGK RPL12P31 ZNF770 MSANTD2 RO60 GNB2 BSN OR2A9P TCF4 MOGS UNC79
U2AF2 HNRNPL ZFAND6 CDKL3 ZNF736 FGF13 SH3GL1 PDIK1L YARS2 GANAB CAPNS1 LDHAL6CP INPPL1 IMPACT PRPSAP2 WDR1 HDGF GATAD2A ZNF658 SAMD14 CDKN2AIP MAPK8 MYH9 SZRD1 MINK1
LASP1 SSBP2 BAG6 APH1B PCNX3 BRWD1 TENT2 KRT8P25 ZNF708 ATXN7L3 NPY KBTBD6 LRRC59 ARHGDIA CNOT7 RAB1B ZNF91 FNBP1L MORF4L1 PPP6R1 CCDC90B CSNK1G2 CHMP4B TCAM1P AKT1
RAB5C TRAPPC6B KRT18P41 PRRC2A TATDN1 CAPN1 ATAD1 TMEM259 MGAT4B GRINA SYT14 RPS6KA4 HNRNPDL ERF HNRNPUL1 APH1A RAB18 DNAJC5 KRABD5 KIAA1586 SCAF1 GABPB1 PRPF19 ZC3H7B ZNF799
RAB35 CFAP69 GNAI1 TRIM2 P4HB SUGT1 DLX5 STMN1 EIF4G1 SRP9 SEPTIN9 SBNO2 FBXO15 SDF4 TRAF7 NUCB1 LAMP1 MAP2K2 INTS1 TSEN2 TMEM182 PPP1R12C SCRIB THAP5 ZNF37BP
ACADM NIBAN2 TKT PLCB3 CICP13 SLC15A2 PXN GNB1 MARCHF6 ARF3 TLN1 DMGDH TFE3 GNPDA2 YKT6 NELFB ZNF598 STRN4 TTC3 TRIM28 CHPF2 PBX2 RUNX1T1 FAM228B GLYR1
TRIM36 DAZAP1 PPP1R9B OGFR HNRNPAB ARFGAP1 PLXNB2 REXO1 MYO1C INF2 MAGI2 CORO1B BTF3L4 RSPRY1 ELF4 SUPT6H PKIA FAM30B KLF16 PTPA MYO9B KATNBL1 RPS3AP41 PDE6C SLC4A2
BAX ERGIC1 CALM2 ZBTB7B CIC IRAK1 PKM ZNF787 TMED9 NBEA TCEAL1 VASP ZNF519 PNPLA6 PIEZO1 MLLT11 MAPKAPK2 SYMPK STXBP3 MARK2 GNAI2 CENPB MSN ACTN4 VPS13C
ZNF177 CDCA4P3 ZYX PACSIN2 MAP7D1 FLNA CLLU1 S100A11 ISY1-RAB43 MFF GDAP1 SH3BP5L GNG2 BCHE VARS1 SEC16A ZNF404 ZNF22 ASH1L RPS11 TPD52L2 CAPZB NREP RRBP1 ACTN1
RAD23B LMNB2 SLC16A3 KDM5C SPAG16 OR2A20P FBXL19 KLHL7 PRKACA NCOR2 ZNF84 GPRASP3 ZDHHC15 FBRS SKI TERF1P3 MLLT1 DENND4A RANGAP1 ACTR6 SH3BP1 KRT18P14 CARM1 RPS3AP5 FZD3
